Set: GOBP_CEREBRAL_CORTEX_NEURON_DIFFERENTIATION
Species: Homo sapiens
Database: MSigDB 2026.2.Hs, GO biological process
Description: cerebral cortex neuron differentiation
Exact source: GO:0021895

Members (12):
PAFAH1B1, DRD1, ASCL1, TOX, LHX6, OPHN1, DRD2, EOMES, SIN3A, BLOC1S2, CHD5, C21orf91
